STK31 (serine/threonine kinase 31)
Homo sapiens, KEA3, GTEx.coexp library

Content: genes co-expressed with the kinase across GTEx samples

Co-expressed genes (300):
FNDC11 HORMAD1 C16orf95 HSF5 CETN3 CUL3 C5orf47 SPATA33 FAM225A CCDC157 GMCL2 ACRBP EXD1 POM121L2 CCDC136 CFAP184 GTSF1 HDGFL1 FOXN4 GLB1L DNAJC5G SOX30 C9orf43 ZC3H11D KRABD1
RNF113B HENMT1 PIWIL1 TPTE2 SLC25A3P1 PIWIL2 REDIC1 SAYSD1 STKLD1 MYADML CCHCR1 C18orf63 SSX3 SYCP2 LDHAL6B DNM1P46 NUP210L ADAM30 ZFAND4 TERB1 ATP8B3 PRRC2A FAM186B TMEM191A RNF32
DMRT1 USP29 BOLL SLC9B1 TULP2 CCT6B AGBL5 LINC02475 DYDC1 KLHL10 ROPN1 TESMIN POTEC GGA1 IHO1 HORMAD2 RBMXL2 RAB11FIP5 ZNF473 DRC5 MEIOSIN IZUMO4 DDX4 ADAD1 IFT122
SEPTIN12 TMPRSS12 LINC01191 TUBB4B C16orf90 CCDC116 WDR87 LINC00837 LRWD1 ANKRD30BL LINC02901 TCAM1P MAJIN MORC1 BOD1L2 ZPBP TCP10L3 TBL2 C16orf96 MEIOB CATSPERT DMRTC2 MARCHF10 TKTL2 CTCFL
MARCHF11 PRPS1L1 ASZ1 GSTM3 KDM5B ERICH6 LINC01015 CAPN11 EFCAB6 BRDT SYNGR4 SPATA31F1 LINC00905 DCAF4L1 SLC6A16 FBRS LEF1-AS1 TSGA10 CATSPERD LINC01206 C1orf167 LCA5L ABCA17P TEX30 LDHC
SAMD15 ALKBH7 TEX14 LINC00879 CHCT1 DMRTB1 C5orf58 SCAND3 SPATA31D1 RUVBL2 PDHA2 SPESP1 SPACA1 SPINK2 SRRM2-AS1 ZMYND10 CATSPERG SYCE1 PCSK4 TCP10L RSPH6A TOPAZ1 GDPD4 SPATA31C2 INCA1
TPD52L3 LINC02367 SPATA8 MRGBP ADAM18 TMEM239 MEIOC FBXW5 CATSPERE LINC01815 KDM4D SPATA22 RGS22 AXDND1 RBM46 GPR137 TTC29 CCDC42 REXO5 TTC21A PIH1D2 LINC01019 SYCP1 TUBA3D MORC2-AS1
ZNF541 TSPYL6 MEX3B IL13 ZNF729 SHCBP1L KRT18P55 MGAT4D LINC00930 FBXO24 IQUB CALR3 MAGEB2 DNAH8 RNF17 TDRD12 MAEL MAGEC2 ADAM2 FKBP6 LINC00477 C1orf56 SYCE2 TERB2 KDM1A
WDR62 RBM44 CCDC172 DYNLRB2 SPDYA ZCWPW1 LINC01838 PSMA8 NAA11 FAM225B FAM217A TSACC FAM228A DCAF4L2 GRK4 ATP8B5P PHF7 DRC10 NUTM1 COX7B2 COX8C CCDC150 ZPBP2 TDRD10 CT75
EID3 MOV10L1 SPATA31C1 CCDC110 ACRV1 TDRD1 CETN1 PCYT2 CCDC158 RIBC2 DNAAF8 LRRC36 SENP1 DNHD1 ADAM29 RPL39L COX6B2 PABPC3 ACTL8 MYCBPAP PFN4 AURKC YBX2 DOT1L CCDC87
DDX43 C1orf94 PPM1G DPY19L2P2 TMEM225B ABHD1 LINC00661 LINC00654 PRR19 DUSP15 TDRD5 DAZL ANKRD7 ADAD2 KIF24 ACR EFCAB5 DPEP3 TEX101 DSCR8 SPO11 KCTD19 TUBA3C HSF2BP CFAP206
PPP3R2 SMC1B SYCP3 CCER1 BTG4 SYCE3 DRC7 RPL10L ADAM32 PASD1 REC114 LINC00567 SLC25A31 DEUP1 PAPOLB STAG3 TDRG1 NUP188 LRRIQ3 LINC01606 MROH2B FMR1NB SLCO6A1 ODF2 KASH5
